Organism: Mus musculus
Source: Gene Ontology annotations
Aspect: molecular function
Evidence codes: IBA biological aspect of ancestor; IEA electronic annotation; ISO sequence orthology; ISS sequence or structural similarity

Genes annotated directly (2):
- Ak4: enables, IEA; ISO
- Ak3: enables, IEA; ISS; IBA; ISO

GO term: nucleoside triphosphate adenylate kinase activity
Catalysis of the reaction: nucleoside triphosphate + AMP = nucleoside diphosphate + ADP.
Identifier: GO:0046899
Synonyms: nucleoside triphosphate-adenosine monophosphate transphosphorylase activity; nucleoside-triphosphate-adenylate kinase activity
Parent terms: is a phosphotransferase activity, phosphate group as acceptor; is a nucleobase-containing compound kinase activity
